Relations of Homo sapiens PSMD12 in MSigDB transcription factor motif sets, through Pathway Commons

PSMD12 has its expression controlled by ATF4; BACH1; E4F1; ELK1; ETS1; GABPB1; GCM1; JUN; NFE2; NFE2L2.